GO term: tRNA 2'-phosphotransferase activity
Species: Arabidopsis thaliana
Database: Gene Ontology annotations
Description: Catalysis of the reaction: 2'-phospho-[ligated tRNA] + NAD+ = mature tRNA + ADP ribose 1'',2''-phosphate + nicotinamide + H2O. This reaction is the transfer of the splice junction 2-phosphate from ligated tRNA to NAD+ to produce ADP-ribose 1'-2' cyclic phosphate.
Identifier: GO:0000215
Parent terms: is a phosphotransferase activity, alcohol group as acceptor; is a catalytic activity, acting on a tRNA
Aspect: molecular function
Evidence codes: IBA biological aspect of ancestor; IEA electronic annotation

Genes annotated directly (2):
- AT5G23600 (RNA 2'-phosphotransferase, Tpt1 / KptA family): enables, IEA; IBA
- emb1067 (RNA 2'-phosphotransferase, Tpt1 / KptA family): enables, IEA; IBA
